# CAKI2 KIDNEY TenPx06

Organism: Homo sapiens
Source: Enrichr library CCLE Proteomics 2020
Set type: proteins with high abundance in a cell line or tissue by mass spectrometry
Resource: https://portals.broadinstitute.org/ccle

Genes (389):
WHRN, SMDT1, BICC1, BLVRB, PBLD, CAND1, MYH15, GUCY1B1, PCIF1, EPHX1, DCUN1D2, WDR54, SLIT3, NEFL, CYP4V2, GFPT1, TARS3, LIMS1, BTN3A1, DTD1, SLC35E1, EHD2, SEPTIN10, MTARC2, PFKL,
GUCY1A1, ELOVL2, CEP89, CASP8, MGST3, SCGN, TBC1D9B, MARS1, IL36G, TP53I3, WDFY3, ANKLE1, MCM10, PAN2, SLC67A2, BLVRA, CAND2, MSN, PHYKPL, UGT1A10, CSGALNACT2, TRUB1, CMBL, CLSTN2, DCLK2,
DNAJC6, CCDC22, HSPA12A, MPG, MICU2, AKR1B15, ITGB3, NQO1, PHYH, PAPSS2, IDE, GALNT14, TRHDE, TSN, SHMT1, RPL26L1, PARP4, EVA1A, AK5, CYP4F12, SLC26A11, TALDO1, DCLK1, ENO2, NDRG1,
TTC3, CPEB3, LXN, PAQR3, PALLD, ARFGEF3, GSTA4, TBC1D2, PROSER2, DNM2, VASH1, MAPRE3, IFFO1, TMEM205, GGT1, ATP6V0D2, ALDOA, PRKAG2, GOLGA3, CYB5R4, NMI, RNF157, CAPZA2, PPP1R12A, UGT1A6,
STIM1, RDH10, SNCG, PRPSAP1, RNF121, GALNT12, TCEAL5, CLIP2, KDELR3, CA5B, CCDC154, TGM5, HPS5, GSTT2, RGS17, HSPBP1, SHISA2, TDP2, PDXDC1, MYO6, CUL7, SVIL, HPS6, UGT1A3, TXNRD1,
EREG, SYT1, PKLR, CDK16, PAWR, FAH, BBS9, FBXW9, BICD1, TPD52L1, FN3KRP, GHITM, PLEKHA1, AKR1B10, KNDC1, PRKAA2, SDK1, SRGAP1, TCEA2, UXS1, SIPA1L3, SHH, TXN, HACD1, ABCC3,
FHIP2A, MCU, MKS1, ATXN10, XPOT, SEC24C, PRKCA, ARMC5, THEMIS2, TRADD, HIF1A, ADGRG2, PRKCI, ARFGEF2, CA2, PGAM1, BCHE, GBE1, EPS15L1, CRYM, CP, UGDH, HKDC1, SPATS2, GDPGP1,
DZIP3, TMBIM6, CMTR1, ANKRD44, IAH1, AKR1C1, HOGA1, ARHGAP35, LDAF1, PFKP, ZC3H7B, OSBPL10, GPRC5C, CDR2, TBK1, DIPK1A, PCDH18, MID2, AKR1D1, GPI, PRKAB1, NOL3, RARS1, NR1D1, DYNC2LI1,
APOBEC3F, KIF13A, PGK2, ATG14, EML3, PDXK, MLKL, PRKAG1, SBF1, DNAL1, STAT2, CUL9, UBR4, B3GALT5, CYFIP2, RNASEH1, FBXO6, SULT1A1, CYP4F11, MNS1, POLL, RNASEL, FBXL8, SULT1A3, STOML1,
THUMPD1, SYS1, VARS1, SGK2, SRC, COPZ1, ARL4C, TMEM258, ANXA11, CRYZ, WNT16, GCLC, VPS9D1, PDZD8, TMTC4, DENND10, SPNS1, SPP1, KYNU, PISD, AKR1B1, TMOD1, ARFGAP3, MON2, COL18A1,
HK3, PDZK1IP1, NPEPL1, PIGB, IFT81, APOA2, PADI3, RBPMS, SLCO4A1, ANKS3, UBXN6, DDX43, DAPK2, MAP4K5, CEL, ANGEL1, OSBPL9, ZNF428, DMGDH, PRKCG, PLCD3, PRDX1, ACTN4, FBN3, AMIGO2,
UQCC4, LDHB, LARGE1, RHPN2, GSDME, MVP, CBR1, UBASH3B, ZNF317, COL4A6, GCLM, HAGH, HNF1B, TKT, MICU1, ELANE, MTHFR, RIMS3, ADH7, DCTD, NMT1, SIX5, FBXO17, AKR1C3, INSIG2,
DIXDC1, ALG12, TRIOBP, RIN2, GSR, DHRS3, HELB, HSH2D, AKR1A1, WASHC3, RFFL, EFCAB5, PRKD2, FAM174B, FAM186A, PYGB, LDHA, BMAL2, PMM1, SOD3, EEIG1, TBC1D22A, MATN2, SLC38A3, GAS2L3,
CA12, PARP10, ANXA7, PMM2, MSTN, ACTR1B, RIPK4, CD70, NBEAL1, TBXAS1, IVNS1ABP, ABCC1, IMPA2, MAPKAPK3, EEF1E1, CC2D2A, IFT88, TBC1D15, CCDC92, STAU2, CFAP97, PHF1, CYB5R3, RBCK1, TGM2,
DCDC1, PTPN9, MAP2, MROH1, UBE2W, NAT14, SNX29, EML2, SLC9D1, ABCA3, AMZ2, SLC47A1, SLC35F5, SNED1, DPYSL3, NIBAN1, FBXO11, FCHO1, PAMR1, PSMB8, SACS, SPATA20, USP53, RBBP9, UCHL1,
PARD6G, AKR1C2, PGK1, ENDOV, PLA2G6, DPEP3, G6PD, TRO, MTMR2, SULT1C2, ABTB1, MTMR10, JMY, VPS26C
